Protein kinase C gamma (PRKCG)
Therapeutic Target Database, successful target

Gene: PRKCG
Synonyms: PRKCG; PKCG; PKC-gamma
Class: Kinase
EC number: EC 2.7.11.13
Function: Calcium-activated, phospholipid-and diacylglycerol (DAG)-dependent serine/threonine-protein kinase that plays diverse roles in neuronal cells and eye tissues, such as regulation of the neuronal receptors GRIA4/GLUR4 and GRIN1/NMDAR1, modulation of receptors and neuronal functions related to sensitivity to opiates, pain and alcohol, mediation of synaptic function and cell survival after ischemia, and inhibition of gap junction activity after oxidative stress. Binds and phosphorylates GRIA4/GLUR4 glutamate receptor and regulates its function by increasing plasma membrane-associated GRIA4 expression. In primary cerebellar neurons treated with the agonist 3,5-dihyidroxyphenylglycine, functions downstream of the metabotropic glutamate receptor GRM5/MGLUR5 and phosphorylates GRIN1/NMDAR1 receptor which plays a key role in synaptic plasticity, synaptogenesis, excitotoxicity, memory acquisition and learning. May be involved in the regulation of hippocampal long-term potentiation (LTP), but may be not necessary for the process of synaptic plasticity. May be involved in desensitization of mu-type opioid receptor-mediated G-protein activation in the spinal cord, and may be critical for the development and/or maintenance ofmorphine-induced reinforcing effects in the limbic forebrain. May modulate the functionality of mu-type-opioid receptors by participating in a signaling pathway which leads to the phosphorylation anddegradation of opioid receptors. May also contributes to chronic morphine-induced changes in nociceptive processing. Plays a role in neuropathic pain mechanisms and contributes to the maintenance of the allodynia pain produced by peripheral inflammation. Plays an important role in initial sensitivity and tolerance to ethanol, by mediating the behavioral effects of ethanol as well as the effects of this drug on the GABA(A) receptors. During and after cerebral ischemia modulate neurotransmission and cell survival in synaptic membranes, and is involved in insulin-induced inhibition of necrosis, an important mechanism for minimizing ischemic injury. Required for the elimination of multiple climbing fibers during innervation of Purkinje cells in developing cerebellum. Is activated in lens epithelial cells upon hydrogen peroxide treatment, and phosphorylates connexin-43 (GJA1/CX43), resulting in disassembly of GJA1 gap junction plaques and inhibition of gap junction activity which could provide a protective effect against oxidative stress. Phosphorylates p53/TP53 and promotes p53/TP53-dependent apoptosis in response to DNA damage. Involved in the phase resetting of the cerebral cortex circadian clock during temporally restricted feeding. Stabilizes the core clock component ARNTL/BMAL1 by interfering with its ubiquitination, thus suppressing its degradation, resultingin phase resetting of the cerebral cortex clock.

Drugs by highest clinical status
Approved: Midostaurin (inhibitor)
Terminated: LY-317644 (inhibitor); RO-320432 (inhibitor); BALANOL (inhibitor)
Investigative: Monoctanoin component C (inhibitor); 4-cyclopentyliden(4-hydroxyphenyl)methylphenol (inhibitor); (-)-Cercosporamide (inhibitor); 8-Octyl-benzolactam-V9 (inhibitor); Go 6983 (inhibitor); [2,2':5',2'']Terthiophen-4-yl-methanol (inhibitor); 4-[1-(4-hydroxyphenyl)-3-methyl-1-butenyl]phenol (inhibitor); 2-(4-Hydroxy-phenyl)-3,3-diphenyl-acrylonitrile (inhibitor); [2,2':5',2'']Terthiophene-4,5''-dicarbaldehyde (inhibitor); Ro-32-0557 (inhibitor); 3-(4-Hydroxy-phenyl)-2,3-diphenyl-acrylonitrile (inhibitor); 3,3-Bis-(4-methoxy-phenyl)-2-phenyl-acrylonitrile (inhibitor); [2,2':5',2'']Terthiophene-4-carbaldehyde (inhibitor); 4-cycloheptyliden(4-hydroxyphenyl)methylphenol (inhibitor); 2,3,3-Triphenyl-acrylonitrile (inhibitor); 3,3-Bis-(4-hydroxy-phenyl)-2-phenyl-acrylonitrile (inhibitor); 4-cyclohexyliden(4-hydroxyphenyl)methylphenol (inhibitor); PROSTRATIN (inhibitor); LY-326449 (inhibitor); 3-(indole-3-yl)-4-phenyl-1H-pyrrole-2,5-dione (inhibitor); 3,4-di-(4-methoxyphenyl)-1H-pyrrole-2,5-dione (inhibitor); 3,4-diphenyl-1H-pyrrole-2,5-dione (inhibitor); 3-(4-methoxyphenyl)-4-phenyl-1H-pyrrole-2,5-dione (inhibitor); Bisindolylmaleimide-I (inhibitor); RO-316233 (inhibitor)
